Transcription factor: MBD6 (methyl-CpG binding domain protein 6)
Species: Homo sapiens
Database: ChEA3 tissue library, brain
Content: genes co-expressed with the factor in samples of this tissue

Co-expressed genes (300):
ATXN2L PRKCSH PRRC2A TMEM259 PLXNB2 SF1 GANAB SCRIB RAVER1 POLR2A ACTN4 ARHGDIA LAMA5 SRRM2 ATN1 KHSRP EEF2 BCL9L U2AF2 TRIM28 CIC TTYH3 SELENON SCAF1 ANAPC2
DTX3 CARM1 GNB2 FBRS LENG8 BAG6 SF3A2 CNOT12 NCOR2 DMPK PKN1 AKT1 MAZ INTS1 FSCN1 SNRNP70 HNRNPUL1 TNRC18 WDR6 AGRN PRR12 ZMIZ2 ACADVL ZYX SLC4A2
SEPTIN9 GNAI2 PTPN23 FURIN SLC7A5 GIGYF1 MGAT4B CD81 DDR1 CIRBP FASN NLGN2 DOT1L PPAN-P2RY11 LLGL1 P4HB NDST1 LRP1 UBA1 NDOR1 RGL2 PPDPF ERF FZR1 KDM6B
SLC38A10 RAI1 LAMP1 ZNF865 PLCG1 LMF2 BSG MLLT1 TRAF7 BTBD2 NUMA1 PBX2 PXN ARFGAP1 DAG1 GNAS CALR ARHGEF1 CDH24 ARHGAP33 PLXNB1 PTOV1 SEC16A LRCH4 TEKTIP1
OBSL1 NBEAL2 SEC61A1 PSMD3 RHOT2 CIZ1 HNRNPUL2 RALGDS UPF1 KDM5C ANKRD52 TSSK5P CSNK1D CTSD NFE2L1 CHERP ILF3 PRR36 SPPL2B SLC12A4 RNF40 DCAF15 TMEM94 EPS8L2 RUSF1
EIF4G1 USF2 PLEC SMG5 RAPGEF1 INPPL1 HDGF LTBP4 RAB5C H1-0 ZBTB7B HDAC10 CAPN1 TAF1C SKI RAB1B IDUA CLUH SBF1 PACS1 RAB11B FUS CPSF1 LMNB2 LTBP3
SYNGAP1 WIZ BCAR1 HNRNPL SREBF2 ATP13A1 ABL1 CAPNS1 ISY1-RAB43 CDC42BPG GRN APC2 MYO9B LASP1 SLC9A3 MCL1 B4GALNT1 ACAP3 SLC34A3 GALNT2 MGRN1 EHBP1L1 NUCB1 SZRD1 SH2B1
SRCAP MAP2K2 TMEM132A SYMPK NACC1 WASH5P PLXNA1 MXD4 PRKACA COL18A1 MTCL2 PPP6R1 FLII PKD1P1 CADM4 GNB1 GRINA DVL3 RRBP1 ZNF512B PLXND1 CERS2 AP3D1 TIMP2 MAPKAPK2
GIPC1 MIB2 H1-10 SLC75A1 SIN3B PRRC2B NHSL3 ZC3H7B FADS2 EPN1 TESK1 DLST ULK1 MTSS2 LAMB2 GPSM1 VEGFA CENPB OS9 HLA-C CTSZ CGB7 TLN1 EWSR1 TPD52L2
SBNO2 PTPRF ZNF664 HSPG2 PKM CCNL2 VARS1 CLPTM1 GRAMD1A CTB-60B18.22 POM121 PRAG1 RNF44 DNM2 GSK3A STRN4 TCIRG1 PCNX3 PNPLA2 RBCK1 AP2A1 EIF4H B4GALNT4 CACNG7 TAF15
CTDNEP1 CCDC78 CSNK1E SSH3 TGFB1 MLLT6 NIBAN2 PIEZO1 ARHGEF17 GPC1 SULF2 MED25 GAL3ST2 ADAM15 ZNF316 RING1 SLC25A29 RFNG G6PD SDF4 DBN1 ARHGEF2 BCL2L1 SLC7A1 TAOK2
ITPR3 IRF2BP1 ZMIZ1 SUPT5H ANO8 OGFR CCAR2 PTBP1 DAB2IP SDC3 CDK16 MAST2 NISCH PFN1 DGCR2 PHC2 RALY SCARF2 FGFRL1 RIPOR1 MEGF6 SAMD4B LOC440461 PHF1 HCFC1
